C4B_2 (Homo sapiens): relations recorded in curated interaction databases

C4B_2 interacts with APP (BioGRID) [PMID 25959826]; C2 (BioGRID/HPRD) [PMID 10946278, 11341920]; C3 (HPRD) [PMID 17051150]; C4A (IntAct) [PMID 22071314, 34290717]; C4BPA (HPRD) [PMID 10383431]; C5 (HPRD) [PMID 17051150]; CD46 (HPRD) [PMID 1717583]; CFB (HPRD) [PMID 11341920]; CFHR4 (IntAct) [PMID 20042240]; CR1 (HPRD) [PMID 10528211]; EEF1A1 (HPRD) [PMID 10851272]; FANCD2 (BioGRID) [PMID 31180492]; FOXO1 (BioGRID) [PMID 36964488]; HNF4A (BIND) [PMID 14988562]; KIF22 (IntAct) [PMID 26496610]; MAPT (IntAct) [PMID 35063084]; MASP1 (IntAct/HPRD) [PMID 10946292, 23785123]; MASP2 (IntAct) [PMID 22071314, 23785123, 34290717]; MCM2 (BioGRID) [PMID 25963833]; PINK1 (BioGRID) [PMID 31300519]; RAF1 (BioGRID) [PMID 36244648]; TP53 (BioGRID) [PMID 32807901]; TRIM31 (BioGRID) [PMID 34650049].